# positive regulation of protein polymerization (GO:0032273)

Organism: Danio rerio
Source: FishEnrichr library GO Biological Process 2018
Set type: genes annotated to a Gene Ontology biological process

Genes (27):
- baiap2l2a (BAR/IMD domain containing adaptor protein 2 like 2a)
- cdc42ep1b (CDC42 effector protein 1b)
- baiap2l1a (BAR/IMD domain containing adaptor protein 2 like 1a)
- tppp3 (tubulin polymerization-promoting protein family member 3)
- cdc42ep2 (CDC42 effector protein 2)
- cdc42ep4b (CDC42 effector protein 4b)
- tppp2 (tubulin polymerization-promoting protein family member 2)
- cyp11a1.1 (cytochrome P450 family 11 subfamily A member 1, tandem duplicate 1)
- baiap2a (BAR/IMD domain containing adaptor protein 2a)
- zgc:158689 (zgc:158689)
- cdc42ep1a (CDC42 effector protein 1a)
- baiap2b (BAR/IMD domain containing adaptor protein 2b)
- rhobtb2b (Rho related BTB domain containing 2b)
- rhobtb2a (Rho related BTB domain containing 2a)
- cdkn1ba (cyclin dependent kinase inhibitor 1Ba)
- rhobtb1 (Rho related BTB domain containing 1)
- cdkn1bb (cyclin dependent kinase inhibitor 1Bb)
- cdc42ep3 (CDC42 effector protein 3)
- rac3b (Rac family small GTPase 3b)
- rac3a (Rac family small GTPase 3a)
- si:dkey-263f15
- zgc:154093 (zgc:154093)
- cdc42ep4a (CDC42 effector protein 4a)
- cdc42ep5 (CDC42 effector protein 5)
- clip1a (CAP-GLY domain containing linker protein 1a)
- baiap2l2b (BAR/IMD domain containing adaptor protein 2 like 2b)
- baiap2l1b (BAR/IMD domain containing adaptor protein 2 like 1b)
